Organism: Homo sapiens
Source: DisGeNET, all sources
Class: Disease or Syndrome

Score 0.1 to 0.3 (4):
CIITA, RFX5, RFXAP, RFXANK

Score below 0.1, mostly text-mined (75):
GPT PNPLA3 MIR122 IFNA1 IFNA13 FGL2 IFNL3 AFP CTLA4 F10 HLA-A IFNAR2 LGALS3BP MBL2 MGMT TP53 IL33 AGT APOA2 APOE FAS BCL2 CASP3 CDKN1A CYP2E1
DNASE1 FBL HLA-DPB1 IFNA2 IFNAR1 IFNG IL10 IL18 CXCL10 KLRC1 LGALS9 LTA MLH1 MMP9 NFE2L2 TNFRSF11B PDCD1 POMC PTH REN S100A1 S100B CCL3L1 SP1 STAT6
TNF TPMT SLC35A2 UGT1A VDR BECN1 RIPK1 TNFSF10 XPR1 GDF15 ABCB6 IL18BP KIF1B IL17B IL20 IL22 FKBP11 TREM1 MARCHF1 SLC12A9 IFIH1 TIPE2 LPAL2 REXO1L1P MICA

Disease: Viral hepatitis
UMLS: C0042721
